Compound: diazepam
Species: Rattus norvegicus
Database: DrugCentral

Targets (19):
- Fabp1 (fatty acid binding protein 1): pKi 6.27; unclassified
- Gabra1 (gamma-aminobutyric acid type A receptor subunit alpha 1): pKi 7.96; ion channel
- Gabra2 (gamma-aminobutyric acid type A receptor subunit alpha 2): pKi 7.82; ion channel
- Gabra3 (gamma-aminobutyric acid type A receptor subunit alpha 3): pKi 8.54; ion channel
- Gabra4 (gamma-aminobutyric acid type A receptor subunit alpha 4): pKi 8.54; ion channel
- Gabra5 (gamma-aminobutyric acid type A receptor subunit alpha 5): pKi 8.01; ion channel
- Gabra6 (gamma-aminobutyric acid type A receptor subunit alpha6): pKi 8.54; ion channel
- Gabrb1 (gamma-aminobutyric acid type A receptor subunit beta1): pKi 8.54; ion channel
- Gabrb2 (gamma-aminobutyric acid type A receptor subunit beta 2): pKi 8.54; ion channel
- Gabrb3 (gamma-aminobutyric acid type A receptor subunit beta 3): pKi 8.54; ion channel
- Gabrd (gamma-aminobutyric acid type A receptor subunit delta): pKi 8.54; ion channel
- Gabre (gamma-aminobutyric acid type A receptor subunit epsilon): pKi 8.54; ion channel
- Gabrg1 (gamma-aminobutyric acid type A receptor subunit gamma 1): pKi 8.54; ion channel
- Gabrg2 (gamma-aminobutyric acid type A receptor subunit gamma 2): pKi 8.54; ion channel
- Gabrg3 (gamma-aminobutyric acid type A receptor subunit gamma 3): pKi 8.54; ion channel
- Gabrp (gamma-aminobutyric acid type A receptor subunit pi): pKi 8.54; ion channel
- Gabrq (gamma-aminobutyric acid type A receptor subunit theta): pKi 8.54; ion channel
- Trhr (thyrotropin releasing hormone receptor): antagonist; pKi 5.15; gpcr
- Tspo (translocator protein): pKd 6.67; membrane receptor
